Organism: Mus musculus
Source: CellMarker 2.0
Tissue: Heart muscle
Condition: normal

Marker genes (7):
- Adgre1 (adhesion G protein-coupled receptor E1): experiment (PMID 33296652)
- C1qa (complement component 1, q subcomponent, alpha polypeptide): experiment (PMID 33296652)
- C1qb (complement component 1, q subcomponent, beta polypeptide): experiment (PMID 33296652)
- C1qc (complement component 1, q subcomponent, C chain): experiment (PMID 33296652)
- Fcgr1 (Fc receptor, IgG, high affinity I): experiment (PMID 33296652)
- Lys6c: experiment (PMID 31216470)
- Maf (MAF bZIP transcription factor): experiment (PMID 33296652)

Cell type: Macrophage, Heart muscle
Cell Ontology: CL:0000235
Papers: Rational Reprogramming of Cellular States by Combinatorial Perturbation. Cell reports 2019 (PMID 31216470) | Cell-Type-Specific Gene Regulatory Networks Underlying Murine Neonatal Heart Regeneration at Single-Cell Resolution. Cell reports 2020 (PMID 33296652)
